SDZ 220-581
Homo sapiens, Probes & Drugs

Targets (8):
- ALOX15 (arachidonate 15-lipoxygenase): biochemical pActivity 4.8
- CYP2C19 (cytochrome P450 family 2 subfamily C member 19): biochemical pActivity 4.9
- FBXO3 (F-box protein 3): biochemical pActivity 4.88
- FFP: biochemical pActivity 4.55
- HSD17B10 (hydroxysteroid 17-beta dehydrogenase 10): biochemical pActivity 4.5
- KMT2A (lysine methyltransferase 2A): biochemical pActivity 4.4
- MEN1 (menin 1): biochemical pActivity 4.4
- TDP1 (tyrosyl-DNA phosphodiesterase 1): biochemical pActivity 5.12
